Organism: Homo sapiens
Source: Gene Ontology annotations
Aspect: biological process
Evidence codes: IEA electronic annotation; ISS sequence or structural similarity

Genes annotated directly (1):
- RAMP3 (receptor activity modifying protein 3): involved in, ISS; IEA

GO term: G protein-coupled receptor signaling pathway involved in heart process
An G protein-coupled receptor signaling pathway which contributes to a circulatory system process carried out by the heart.
Identifier: GO:0086103
Synonyms: G-protein coupled receptor signaling pathway involved in heart process; G-protein coupled receptor signalling pathway involved in heart process; GPCR signaling pathway involved in cardiac process; GPCR signaling pathway involved in heart process
Parent terms: is a G protein-coupled receptor signaling pathway; part of heart process
